Organism: Mus musculus
Source: miEAA, miRTarBase mature

microRNAs (44):
- mmu-miR-105
- mmu-miR-1187
- mmu-miR-1191a
- mmu-miR-1198-5p
- mmu-miR-129-5p
- mmu-miR-149-5p
- mmu-miR-1971
- mmu-miR-1981-5p
- mmu-miR-291a-3p
- mmu-miR-294-3p
- mmu-miR-295-3p
- mmu-miR-297a-5p
- mmu-miR-297b-3p
- mmu-miR-297b-5p
- mmu-miR-297c-5p
- mmu-miR-302a-3p
- mmu-miR-302b-3p
- mmu-miR-302d-3p
- mmu-miR-3069-3p
- mmu-miR-3093-3p
- mmu-miR-3095-3p
- mmu-miR-3110-5p
- mmu-miR-329-3p
- mmu-miR-362-3p
- mmu-miR-425-5p
- mmu-miR-466a-3p
- mmu-miR-466a-5p
- mmu-miR-466d-3p
- mmu-miR-466e-3p
- mmu-miR-466e-5p
- mmu-miR-466f-3p
- mmu-miR-466i-3p
- mmu-miR-466n-3p
- mmu-miR-466p-5p
- mmu-miR-467f
- mmu-miR-467g
- mmu-miR-489-3p
- mmu-miR-5098
- mmu-miR-511-3p
- mmu-miR-5125
- mmu-miR-669f-3p
- mmu-miR-669m-3p
- mmu-miR-669n
- mmu-miR-876-5p

microRNA set: Hecw1
